Organism: Homo sapiens
Source: Enrichr library Rummagene kinases
Set type: gene sets mined from supplementary tables of open-access papers
Resource: https://rummagene.com/

Genes (27):
NRIP1 FGF5 WDR72 LARP4B GAB4 SLC22A2 STC1 GATM CPS1 NFATC1 MAFF PIP5K1B SH3BP4 PRKAG2 TPPP SNX17 SHROOM3 LOXL4 PCK1 BCAS3 GAB2 PDILT CERS2 UNCX MAP3K11
NRG4 SLC34A1

Set: PMC9192715-42003 2022 3448 MOESM13 ESM.xlsx-SD10 DM eGFR loci-Unnamed 3 DMPK
Study: PMC9192715
